# EP300

Organism: Homo sapiens
Source: Harmonizome dataset NURSA Protein-Protein Interactions
Set type: interacting protein
Association: protein-protein associations by co-occurrence of proteins in complexes recovered using IP-MS
Measurement: protein complex by immuno-precipitation followed by mass spectrometry

E1A binding protein p300. This gene encodes the adenovirus E1A-associated cellular p300 transcriptional co-activator protein. It functions as histone acetyltransferase that regulates transcription via chromatin remodeling and is important in the processes of cell proliferation and differentiation. It mediates cAMP-gene regulation by binding specifically to phosphorylated CREB protein. This gene has also been identified as a co-activator of HIF1A (hypoxia-inducible factor 1 alpha), and thus plays a role in the stimulation of hypoxia-induced genes such as VEGF. Defects in this gene are a cause of Rubinstein-Taybi syndrome and may also play a role in epithelial cancer. [provided by RefSeq, Jul 2008] (NCBI Entrez Gene Database, 2033)

Genes (1):
- CREBBP (CREB binding lysine acetyltransferase)

Link: http://www.ncbi.nlm.nih.gov/gene/2033
